# Interstitial emphysema

Organism: Homo sapiens
Source: Human Phenotype Ontology gene annotations

Interstitial emphysema is characterized by air dissecting within the interstitium of the lung, typically in the peribronchovascular sheaths, interlobular septa, and visceral pleura. It is most commonly seen in neonates receiving mechanical ventilation. It is rarely recognized radiographically in adults and is infrequently seen on CT scans. It appears as perivascular lucent or low attenuating halos and small cysts.

Genes with this phenotype in their diseases (2):
- ERF (ETS2 repressor factor): Chitayat syndrome (OMIM:617180, 1/6)
- PI4KA (phosphatidylinositol 4-kinase alpha): Gastrointestinal Defects and Immunodeficiency Syndrome 2 (OMIM:619708, 1/14)

Identifier: HP:0032965
Parent terms: is a Emphysema
